Breath-holding spell
Homo sapiens, Human Phenotype Ontology gene annotations

A benign paroxysmal nonepileptic disorder occurring in healthy children 6 to 48 months of age. The episodes start with a provocation such as emotional upset or minor injury, and might progress to breath holding, cyanosis, and syncope.

Identifier: HP:6000950
Parent terms: is a Abnormal pattern of respiration

Genes with this phenotype in their diseases (4):
- WDR83OS (WD repeat domain 83 opposite strand): neurodevelopmental disorder with variable familial hypercholanemia (OMIM:621016, 1/1)
- FGFR2 (fibroblast growth factor receptor 2): Beare-Stevenson cutis gyrata syndrome (OMIM:123790)
- RNU2-2 (RNA, U2 small nuclear 2): developmental and epileptic encephalopathy 119 (OMIM:621304, 1/1)
- HIVEP2 (HIVEP zinc finger 2): intellectual developmental disorder, autosomal dominant 43 (OMIM:616977, 1/1)
